# mitochondrial fission

Organism: Danio rerio
Source: Gene Ontology annotations
Aspect: biological process
Evidence codes: IBA biological aspect of ancestor; IEA electronic annotation; IMP mutant phenotype; ISS sequence or structural similarity

The division of a mitochondrion within a cell to form two or more separate mitochondrial compartments.

Genes annotated directly (8):
- dnm1l (dynamin 1L): involved in, ISS; IBA
- fis1 (fission, mitochondrial 1): involved in, IEA; IBA
- mffa (mitochondrial fission factor a): involved in, ISS
- mffb (mitochondrial fission factor b): involved in, ISS
- mtfp1 (mitochondrial fission process 1): involved in, ISS; IBA
- mtfr1 (mitochondrial fission regulator 1): involved in, ISS; IBA
- mtfr2 (mitochondrial fission regulator 2): involved in, IBA
- slc25a46 (solute carrier family 25 member 46): acts upstream of or within, IMP PMID:26168012; IMP PMID:27543974 | involved in, IBA

Identifier: GO:0000266
Synonyms: mitochondrial division
Parent terms: is a mitochondrion organization; is a organelle fission
Child terms with annotated genes: mitochondrial membrane fission (1)
